Organism: Homo sapiens
Source: Orphanet rare diseases and associated genes

Associated genes (1):
- ABCA3 (ATP binding cassette subfamily A member 3): disease-causing germline mutation(s) (loss of function), PMID:22018035

Disease: Interstitial lung disease due to ABCA3 deficiency
A rare genetic respiratory disease characterized by a variable clinical outcome ranging from a fatal respiratory distress syndrome in the neonatal period to chronic interstitial lung disease developing in infancy or childhood with chronic cough, rapid breathing, shortness of breath and recurrent pulmonary infections. Clinical manifestations of respiratory failure include grunting, intercostal retractions, nasal flaring, cyanosis, and progressive dyspnea.
Identifier: ORPHA:440402
Parent terms: is a Primary interstitial lung disease specific to childhood due to pulmonary surfactant protein anomalies
